Organism: Homo sapiens
Source: TransmiR v3, ChIP-seq

Level 1: binding at a predicted promoter (133):
- hsa-mir-6777
- hsa-mir-6724-3
- hsa-mir-3913-2
- hsa-mir-5188
- hsa-mir-4999
- hsa-mir-5584
- hsa-mir-12136
- hsa-mir-12126
- hsa-mir-548s
- hsa-mir-563
- hsa-mir-10392
- hsa-mir-6740
- hsa-mir-1302-10
- hsa-mir-6810
- hsa-mir-7703
- hsa-mir-3188
- hsa-mir-4660
- hsa-mir-6737
- hsa-mir-4754
- hsa-mir-24-1
- hsa-mir-200b
- hsa-mir-5698
- hsa-mir-3960
- hsa-mir-7106
- hsa-mir-6882
- hsa-mir-6505
- hsa-mir-559
- hsa-mir-10394
- hsa-mir-4516
- hsa-mir-607
- hsa-mir-7854
- hsa-mir-12122
- hsa-mir-922
- hsa-mir-3679
- hsa-mir-4802
- hsa-mir-4257
- hsa-mir-6081
- hsa-mir-4530
- hsa-mir-1976
- hsa-mir-6719
- hsa-mir-330
- hsa-mir-4755
- hsa-mir-6770-2
- hsa-mir-5787
- hsa-mir-6849
- hsa-mir-4496
- hsa-mir-6529
- hsa-mir-4757
- hsa-mir-1244-1
- hsa-mir-3913-1
- hsa-mir-27b
- hsa-mir-6859-2
- hsa-mir-4486
- hsa-mir-4761
- hsa-mir-4753
- hsa-mir-548f-3
- hsa-mir-138-2
- hsa-mir-3135a
- hsa-mir-939
- hsa-mir-1227
- hsa-mir-6859-1
- hsa-mir-1284
- hsa-mir-1225
- hsa-mir-6796
- hsa-mir-4728
- hsa-mir-6515
- hsa-mir-671
- hsa-mir-6724-1
- hsa-mir-6754
- hsa-mir-6724-2
- hsa-mir-6789
- hsa-mir-6504
- hsa-mir-3648-1
- hsa-mir-4520-2
- hsa-mir-4488
- hsa-mir-2861
- hsa-mir-1180
- hsa-mir-3180-5
- hsa-mir-10396b
- hsa-mir-200a
- hsa-mir-7705
- hsa-mir-4793
- hsa-mir-8072
- hsa-mir-6767
- hsa-mir-5692c-2
- hsa-mir-6077
- hsa-mir-6511a-2
- hsa-mir-5087
- hsa-mir-3190
- hsa-mir-564
- hsa-mir-429
- hsa-mir-33b
- hsa-mir-4638
- hsa-mir-1843
- hsa-mir-6856
- hsa-mir-22
- hsa-mir-6800
- hsa-mir-10395
- hsa-mir-320e
- hsa-mir-4716
- hsa-mir-661
- hsa-mir-1234
- hsa-mir-5688
- hsa-mir-7850
- hsa-mir-6721
- hsa-mir-3124
- hsa-mir-3691
- hsa-mir-4667
- hsa-mir-7846
- hsa-mir-12127
- hsa-mir-1237
- hsa-mir-23b
- hsa-mir-651
- hsa-mir-6724-4
- hsa-mir-6842
- hsa-mir-26b
- hsa-mir-6846
- hsa-mir-6883
- hsa-mir-3180-2
- hsa-mir-624
- hsa-mir-12119
- hsa-mir-5581
- hsa-mir-4632
- hsa-mir-4508
- hsa-mir-626
- hsa-mir-10401
- hsa-mir-5004
- hsa-mir-3134
- hsa-mir-3909
- hsa-mir-1302-3
- hsa-mir-3143
- hsa-mir-197
- hsa-mir-5194

Level 2: binding at a promoter supported by high-throughput data (262):
hsa-mir-3607, hsa-mir-4685, hsa-mir-103a-2, hsa-mir-1178, hsa-mir-3912, hsa-mir-3940, hsa-mir-640, hsa-mir-6769b, hsa-mir-92b, hsa-mir-548u, hsa-mir-6786, hsa-mir-6762, hsa-mir-3165, hsa-mir-1285-1, hsa-mir-3655, hsa-mir-3140, hsa-mir-4663, hsa-mir-454, hsa-mir-6729, hsa-mir-3122, hsa-mir-3163, hsa-mir-6853, hsa-mir-4453, hsa-mir-6501, hsa-mir-637,
hsa-mir-7851, hsa-mir-21, hsa-mir-2277, hsa-mir-1248, hsa-mir-6847, hsa-mir-1278, hsa-mir-4659a, hsa-mir-6735, hsa-mir-30b, hsa-mir-6890, hsa-mir-6742, hsa-mir-4657, hsa-mir-2909, hsa-mir-548e, hsa-mir-761, hsa-mir-6751, hsa-mir-6868, hsa-mir-6824, hsa-mir-3160-1, hsa-mir-4750, hsa-mir-548b, hsa-mir-580, hsa-mir-4512, hsa-mir-548o-2, hsa-let-7i,
hsa-mir-3611, hsa-mir-6859-3, hsa-mir-3136, hsa-mir-4782, hsa-mir-6798, hsa-mir-148b, hsa-mir-6834, hsa-mir-4646, hsa-mir-6839, hsa-mir-942, hsa-mir-6803, hsa-mir-6866, hsa-mir-6801, hsa-mir-6785, hsa-mir-6125, hsa-mir-6819, hsa-mir-6511b-1, hsa-mir-301a, hsa-mir-6807, hsa-mir-30c-1, hsa-mir-6889, hsa-mir-6851, hsa-mir-877, hsa-mir-6726, hsa-mir-6885,
hsa-mir-8055, hsa-mir-320b-2, hsa-mir-5001, hsa-mir-4511, hsa-mir-5009, hsa-mir-5091, hsa-mir-1304, hsa-mir-3656, hsa-mir-659, hsa-mir-638, hsa-mir-3157, hsa-mir-5582, hsa-mir-762, hsa-mir-6820, hsa-mir-933, hsa-mir-5047, hsa-mir-4517, hsa-mir-544b, hsa-mir-548d-1, hsa-mir-3153, hsa-mir-3692, hsa-mir-320a, hsa-mir-5187, hsa-mir-106b, hsa-mir-648,
hsa-mir-6133, hsa-mir-4779, hsa-mir-3662, hsa-mir-6878, hsa-mir-5094, hsa-mir-103a-1, hsa-mir-3181, hsa-mir-6825, hsa-mir-4435-2, hsa-mir-4485, hsa-mir-6857, hsa-mir-5088, hsa-mir-33a, hsa-mir-4666a, hsa-mir-940, hsa-mir-8077, hsa-mir-191, hsa-mir-6816, hsa-mir-6070, hsa-mir-6733, hsa-mir-6797, hsa-mir-4642, hsa-mir-6516, hsa-mir-6799, hsa-mir-6854,
hsa-mir-5706, hsa-mir-4721, hsa-mir-6877, hsa-mir-630, hsa-mir-30d, hsa-mir-636, hsa-mir-425, hsa-mir-6783, hsa-mir-4461, hsa-mir-6769a, hsa-mir-4706, hsa-mir-4748, hsa-mir-6758, hsa-mir-6833, hsa-mir-6875, hsa-mir-4727, hsa-mir-569, hsa-mir-6873, hsa-mir-3198-2, hsa-mir-4765, hsa-mir-4295, hsa-mir-4258, hsa-mir-5697, hsa-mir-6832, hsa-mir-1290,
hsa-mir-6862-1, hsa-mir-6793, hsa-mir-6790, hsa-mir-6780b, hsa-mir-3916, hsa-mir-586, hsa-mir-6805, hsa-mir-635, hsa-mir-6831, hsa-mir-6743, hsa-mir-4534, hsa-mir-361, hsa-mir-93, hsa-mir-4804, hsa-mir-4651, hsa-mir-301b, hsa-mir-3651, hsa-mir-3192, hsa-mir-4655, hsa-mir-6894, hsa-mir-140, hsa-mir-6752, hsa-mir-1539, hsa-mir-627, hsa-mir-1281,
hsa-mir-3677, hsa-mir-6826, hsa-mir-628, hsa-mir-6728, hsa-mir-6855, hsa-mir-2278, hsa-mir-3654, hsa-mir-7976, hsa-mir-558, hsa-mir-8063, hsa-mir-4723, hsa-mir-593, hsa-mir-555, hsa-mir-6886, hsa-mir-6844, hsa-mir-548aw, hsa-mir-25, hsa-mir-32, hsa-mir-6802, hsa-mir-6884, hsa-mir-4745, hsa-mir-612, hsa-mir-4769, hsa-mir-1236, hsa-mir-6506,
hsa-mir-597, hsa-mir-7111, hsa-mir-4744, hsa-mir-4434, hsa-mir-611, hsa-mir-6806, hsa-mir-30e, hsa-mir-4730, hsa-mir-6791, hsa-mir-3064, hsa-mir-548t, hsa-mir-3138, hsa-mir-1277, hsa-mir-658, hsa-mir-1307, hsa-mir-5089, hsa-mir-4658, hsa-mir-6837, hsa-mir-6781, hsa-mir-4515, hsa-mir-4444-1, hsa-mir-4315-2, hsa-mir-1256, hsa-mir-4771-2, hsa-mir-548l,
hsa-mir-3162, hsa-mir-186, hsa-mir-769, hsa-mir-324, hsa-mir-6747, hsa-mir-6895, hsa-mir-185, hsa-mir-616, hsa-mir-643, hsa-mir-641, hsa-mir-6755, hsa-mir-1469, hsa-mir-6840, hsa-mir-4677, hsa-mir-5585, hsa-mir-6759, hsa-mir-6741, hsa-mir-3667, hsa-mir-4644, hsa-mir-6766, hsa-mir-128-1, hsa-mir-1254-1, hsa-mir-6812, hsa-mir-6862-2, hsa-mir-3652,
hsa-mir-4690, hsa-mir-4315-1, hsa-mir-4695, hsa-mir-6852, hsa-mir-664a, hsa-mir-484, hsa-mir-1255b-2, hsa-mir-6748, hsa-mir-553, hsa-mir-4781, hsa-mir-6804, hsa-mir-130b

Transcription factor: E4F1 (E4F transcription factor 1)
